mitotic nuclear bridge midzone membrane domain
Candida dubliniensis CD36, Gene Ontology annotations

A nuclear membrane part at the midzone of the mitotic nuclear bridge. The midzone forms a bulge that is enriched in nuclear pores that lack baskets.

Identifier: GO:0140599
Parent terms: is a cellular anatomical structure; part of mitotic nuclear bridge midzone
Aspect: cellular component
Evidence codes: IEA electronic annotation

Genes annotated directly (3):
- CD36_53300 (nucleoporin): located in, IEA
- CD36_19720 (uncharacterized protein): located in, IEA
- NUP84 (Nup84p): located in, IEA
